# rno-miR-148a-5p

Organism: Rattus norvegicus
Source: miRDB v6.0
Method: targets predicted by MirTarget, scored from 50 to 100; a score above 80 is most likely real

Predicted targets, score 80 to 90 (34):
Ahr, Atg16l1, Bccip, C17h6orf62, Cacna1d, Clca2, Clcc1, Crppa, Cxadr, Eci2, Esm1, Fbxl3, Fermt1, Flrt3, Hspa5, Kifc3, Kmt5b, Macroh2a2, Nfe2l2, Nipsnap1, Nt5e, Pecr, Rcn2, Senp7, Slc17a5,
Slc17a6, Slc25a46, Socs5, Spock3, Tollip, Ttpa, Txn2, Ube2ql1, Zfp322a

Predicted targets, score 90 to 100 (9):
- Dclre1a (DNA cross-link repair 1A)
- Fam13b (family with sequence similarity 13, member B)
- Nup54 (nucleoporin 54)
- Pacsin2 (protein kinase C and casein kinase substrate in neurons 2)
- Ppp4r3b (protein phosphatase 4, regulatory subunit 3B)
- Slit3 (slit guidance ligand 3)
- Smad4 (SMAD family member 4)
- Spire1 (spire-type actin nucleation factor 1)
- Tmed7 (transmembrane p24 trafficking protein 7)
